Hepatocyte, Embryoid body
Homo sapiens, CellMarker 2.0

Cell Ontology: CL:0000182
Papers: Mapping human pluripotent stem cell differentiation pathways using high throughput single-cell RNA-sequencing. Genome biology 2018 (PMID 29622030)
Tissue: Embryoid body
Condition: normal

Marker genes (3):
- TTR (transthyretin): single-cell sequencing (PMID 29622030)
- AFP (alpha fetoprotein): single-cell sequencing (PMID 29622030)
- FGB (fibrinogen beta chain): single-cell sequencing (PMID 29622030)
